# Duodenum Mucosa

Organism: Homo sapiens
Source: Harmonizome dataset Roadmap Epigenomics Cell and Tissue DNA Methylation Profiles
Set type: cell type or tissue
Association: gene-cell type or tissue associations by differential methylation of gene across cell types and tissues
Measurement: DNA methylation by bisulfite sequencing, MeDIP-seq, or MRE-seq

The duodenal mucosa (and that of the rest of the intestines) is classified as simple columnar. The cells rest on a basal lamina, which you may be able to make out in this image as a bright line underneath the cells. They sit over the lamina propria, the loose collagenous CT, filled with cells, that constitutes the core of each villus. (BRENDA Tissue and Enzyme Source Ontology, BTO_0000367)

High dna methylation (1339):
DNAH5, PRLHR, GUCA1A, H2BW1, H2BW4P, ITPKB, GABRG3, KLF9, PER1, PPP1R7, ZNF576, MVP, TAP2, CALN1, SRGAP3, PEX11G, PRELID3A, LOC643201, MYH3, CDH13, STYX, SUGP2, SLC18A3, GLTP, PSMC1,
RAB32, CLIP2, ACMSD, TMEM242, VWC2, DNMT3A, CHGA, ZFPL1, MYO1F, GABRA1, FLRT2, PMS2CL, PKD1L2, SLA2, PIGZ, ALS2CL, PNMA1, SEC22C, ZNF730, ESR1, ATP4B, PBX3, ATP4A, DISP1, UBE2DNL,
OSGEPL1, RPS16, OVOS2P, SLC32A1, CYP24A1, TRIM9, ACY3, PHKG1, ZNF717, NAGS, NLRP2, RCN3, NPRL2, AQP5, ISY1, CCDC116, MPPE1, SLC25A1, BRD9, MEF2D, ANKLE2, SPATA18, UTP3, TAF1B, LOC728637,
ANKRD20A3P, BARHL1, ZNF611, WNT10B, PTGDR, FUBP3, OBP2B, ZNF428, ADAD2, NGEF, ELAC2, TAF6L, ITSN2, IL17RD, SLC39A11, LOC729911, LINC00693, LOC100129138, XYLT2, RAB5C, CALR, CPNE8, CEP15, SPRYD3, B3GNT4,
ZNF85, EFNA5, GLRA3, SLC25A39, TACC3, CALCR, ZFP28, MTF1, GLIPR2, NLRP11, LOC256880, HAR1B, PCNX2, ASCL4, PADI3, PGR, MESTIT1, PLAC1, RRP1, ATP2B1-AS1, RELN, DDX25, BBC3, RALB, TLR6,
MRPS15, FAM181A, FOXR1, VMP1, TSSC4, PTH2R, ST8SIA5, SHH, GTPBP3, THBS4, CCNY, TAF10, PLPP3, PDZD8, HOXD11, GSK3B, AGAP1, MFF, PNLIPRP2, JAM3, TYW1, SNORC, RMND5A, ZNF644, FSTL1,
LOC286189, CBLC, NPC2, ZNF785, DHX40, RNF222, ZNF138, SETX, ZNF709, DSG2, NRDE2, ADGRE5, MIR4469, PKLR, ZMYM5, PLSCR1, GABRB3, DEGS1, UBAC1, MYDGF, FFAR3, HMGB2, MAP3K8, CACNG8, NUBPL,
RGL3, GSX1, TIMM13, ERP44, KIF25, LOC150776, P2RX3, FERD3L, NUDT19, USP42, GLRX5, NRXN1, BAG3, EFCAB5, KCNH5, RPS6KA2, ANKRD34C, TRIM10, PCSK6, FAAH, REC8, LINC01551, IRF4, B4GALT1, PIP5K1A,
CARTPT, MYO10, CXCL1, SPSB2, SRRM5, MAPRE2, SEC14L5, MDGA1, HS3ST1, MSC, MAGEA1, CWH43, SLC12A5, LOC100287944, ZNF256, CCR10, RSPO2, HTR1E, SPESP1, LARS2, LOC283914, LOC100128714, GATAD2A, PLEKHB1, C18orf63,
FAM180A, TUBB8, LOC100190940, KLHL1, CAPS2, PENK, ZNF503-AS2, HTR6, SUGP1, GRIA2, CAHM, ABRAXAS2, TRIM62, RBBP4, TRADD, FOXG1, ENO4, FRY, CYP1A1, PEAK1, TLR2, PROKR2, HOXA9, NR2F2, MIR1247,
GLOD4, ZBTB16, MRM1, TDRP, POLR3G, SEPTIN1, XIRP2, AMIGO1, ZNF195, UBAP2L, ZNF804A, RSPO3, GPSM2, FOXA2, GOLPH3, CC2D2A, INTS15, PRUNE2, POMP, APCDD1L-DT, LINC00937, CIB4, RCN1, FHDC1, ECEL1,
RAB28, HTRA1, LPAR1, LOC100288123, ADRA1A, GGH, DUOXA1, ZBTB32, C22orf15, ST6GALNAC5, ANP32B, IRGQ, NEFM, IRX2-DT, NEURL1B, CD8B, GPR32, CFC1B, COPB2, BAD, ZNF574, IRX1, MCM9, LOC441204, ATP5MJ,
TRPC5, PHF20L1, LOC729732, STX7, NXPH1, PURB, STAP2, SNX31, PABPC5, ADK, CGNL1, GATD1, CDH8, AS3MT, IGSF1, BOK, KCNMB3, ECHDC3, RGS9BP, PAQR9, RNF122, LRRTM1, EXT1, KCNMA1, SALL4,
ASF1A, EPHB6, FOXF1, THSD7B, KCNG2, SOX1, POU4F2, SYCE1L, HOXA7, S1PR3, DCAF12L2, CDK2, PMEL, ZNF560, KRTAP5-AS1, ZNF776, TFAP2D, TBX5, ANKRD26P1, ABHD14A, NPY5R, METTL25B, NKX2-1, ARRDC3, LRIT1,
LPAR5, MLLT3, YOD1, ZNF154, SOX2, FCRL5, SLC12A8, CATSPERD, NTRK2, STEAP1B, ZNF415, RCBTB1, LYPD1, LOC442497, C11orf87, BHLHE23, C1orf94, CPVL, CYYR1, DUOXA2, CDH12, BEST1, SNAP23, GABRQ, SV2B,
PARVA, PRDX6, RAB30, NBEAL2, STX5, RASEF, HSBP1, WNT3A, LINC01600, CSNK1G1, CEP76, CIB2, LINC00689, CSNK1G2-AS1, UNCX, FAM228B, SNAP25, SETD3, DNAI2, CFC1, PRKACG, DDI2, MARCHF11, TLX3, DLX2,
ITSN1, ZC3H13, GPR6, IQCJ-SCHIP1, CNN3, SLC15A1, SDCBP2, FRZB, IFFO2, FUS, ZNF208, PROM1, ZNF765, KMT2E, PSKH1, TARS3, GCNA, MDM4, GPR4, BRICD5, KRAS, RBM10, OSBP2, C6orf141, KANSL1-AS1,
DSC2, POU4F3, PCDH10, CLEC2L, CYP27C1, TFAP2B, HELT, CLEC14A, PLA2G2C, RBMXL2, CHD8, MIR5095, CRCP, PITX1, FAM161A, SPARC, HUWE1, FMO9P, SYT14, MARVELD1, TMEM277P, GPHN, CHRNA3, UBTF, TACC1,
ITGA11, FAM47A, VRK1, PALM2AKAP2, ART1, PCDH17, CCNA1, ARHGAP26, ATXN8OS, BOLA2, SLC2A4RG, GYG1, TMEM145, PSG6, PLPPR1, KIAA0319L, NMT2, ITGAV, MEIS1-AS3, TMTC4, ACOX3, KRTAP17-1, LRRC42, SULT2B1, TACR3,
NRG1, EHD2, THAP4, ZNF354B, PRICKLE4, TNFSF11, SLC6A2, C3P1, MAP4, MICU3, AKTIP, TOMM6, CXXC5, PTF1A, NFASC, CBLN2, KIF15, KIAA1143, BSX, TRIM41, SLC38A2, HOXA10-HOXA9, SMPX, DPY19L1, NKX2-6,
USP39, LAMP5, HAP1, ADGRA1, TSG101, GRP, TFAP2A, PRRX1, ST3GAL6, DBX2, MRPS27, CNRIP1, TENM2, MATCAP1, GPR139, CERS5, AOX1, TUBA8, ABHD11, MIEN1, ZNF32, IGF1R, TRABD2A, RPA3, KCNC2,
RBM24, BLCAP, LINC00526, ACTRT1, PLSCR4, VIPR2, POLR1HASP, PDLIM1, UBASH3B, RIPOR2, KTN1-AS1, ZNF71, EFCAB14, SF1, GPSM3, MED24, ZNF142, NELFCD, RASL12, HSCB, HCRTR2, RABL6, FRMD6, EIF5, GTF2IRD1P1,
FOXE1, CDK14, FXN, MUC3A, MUC3B, HOXD1, INA, SORD, SIMC1, SHF, FES, DENND4C, RNF217, ITGA8, GRM7, NLE1, SCARF1, ZFHX4-AS1, CRHBP, ZBED3, C1orf141, HMBS, MICU2, BORCS5, ANKRD44,
CAD, PRSS55, RBM20, KLK14, ADAMTS17, PTPRU, SULF1, ATPAF1, BAALC, FOXD2, AFG2B, SYCP3, KLHL5, STK16, IARS2, MIR4695, PAX6, GRM1, KCNH7, LOC100506990, OPRK1, PPP1R27, DLX4, SLC7A4, SSBP4,
PTHLH, PHLPP1, EFHC2, BEND5, MPPED2, NFIL3, MELTF, ARL2, KLHL41, TCFL5, ELOVL2-AS1, FOXD2-AS1, MVB12A, BARX1, VSTM5, FAM184B, CBY3, PFKFB2, ADCY1, MESP2, TNK1, BCL11B, GRM3, ZNF844, BOD1L2,
TRPV3, KIRREL3-AS3, ELP6, SLC27A6, RAD9A, ANKS1B, AVPR1A, SPNS2, BANF1, VSTM2L, BTBD3, KRT86, DOLPP1, RRP1B, PRDM2, SOX17, EML6, SERTM1, DYNLL2, B3GALT6, DDX54, ZNF718, TMEM233, C2CD4D, HOOK1,
DENND4B, ZIC1, KIF3A, NAALAD2, DPY19L2, CTCFL, LINC02249, CYBC1, EXOC7, CPAP, SH3BP2, LY6H, BCAS4, MAGEA12, VSX1, CACHD1, DHX30, PCSK1, ACTG2, TCAF1, DCAF4L1, SPACA3, HOXC9, TMEM268, PYY2,
HOXC6, ING5, AGT, RNF175, WNT1, IL15, ADCY4, BRD4, MTHFSD, FERRY3, FENDRR, UROC1, MGST2, MYOD1, ETS1, VSTM2A, MYO1D, METTL15, TTC33, CHST10, PCDHA13, MAP9, THEMIS, NOP10, EPOP,
TDRD7, LOC574538, CSAG4, UBE2Q1, FZD10, LGR5, USPL1, RTL6, ZNF671, CREB5, SOS2, APBB1IP, MIR22HG, ACSS3, NPAS4, ZNF652, EXOSC7, ZDHHC3, LIN28B-AS1, PCOLCE2, C16orf86, GLDC, DNMBP-AS1, RCAN3, SIRT3,
ROMO1, LIN28A, MTMR3, ILDR2, DLEU7-AS1, ALKAL2, SLC29A1, DNAJB2, GNB4, CATSPER2, GLT1D1, MIR33B, ZNF137P, ZNF833P, PEX5L, MOGAT3, ETV7, DIO3, GAPDH, PSD, PGM5, PITRM1, PGM5-AS1, C10orf55, PLAU,
HAND2, FBLL1, DNM1P46, ACTL6B, IPO11, CCDC39, HPGD, SPAG1, ZNF91, COX19, PITRM1-AS1, PPARA, CLIP3, MBP, MARCKSL1, SLC22A2, LOC100506639, PPP1CB, CRH, LRRN4, SPMAP2L, NHS, SPMAP2, ABHD12B, MLLT6,
PRPH2, SLC66A2, MED9, C1QL2, CYP1B1, CADM4, TMEFF1, HMX2, APBB3, CHD4, BCKDHB, MAN1A1, VPS51, MSANTD3-TMEFF1, FBXL8, GCM2, EGFLAM, TOX, TPK1, TRIM72, GRHPR, ZNF826P, PDE4A, ACACB, SP8,
PPM1N, LRRC20, SSUH2, OGDH, INPPL1, PHOX2B, LOC100288069, IRAK3, PLCB1, NPFFR2, SEMA3A, MIR4466, PDXK, FLJ16124, SRSF10, EML1, TRPS1, CDH2, ZNF700, CCZ1, BHLHE41, PRKCG, SYNPO, YES1, PLPPR4,
EWSR1, DLL3, SEMA3C, MTNR1B, ERRFI1, LHX5, TMCC1, DPM1, GALR1, SKOR2, MIR193B, ZNF804B, ARHGAP19, IFT38, GRK2, ZNF808, LAMB2, ZNF595, ALKBH7, CAPN9, DNMT3B, ZAR1, MAP1LC3A, RILP, CES5A,
MARCHF6, PPP2R2A, TTTY14, IRS2, SYTL4, KNTC1, C12orf76, PABPC4L, SLC24A2, RPL21, ZNF205, INHBA, INHBA-AS1, PTK2, PGP, LOC284080, MEIS2, NPBWR1, SLC7A6OS, PDZRN4, NKX2-5, RACGAP1, SH3RF3-AS1, SCHIP1, PAX1,
ZNF667, NEFL, CLIP4, PLOD3, GLRB, DLX6-AS1, DIPK1C, TPM2, TUBG1, RETREG3, NPTX1, EPB41L3, CAPZB, IGF2R, ZFYVE26, SLC4A1AP, CHODL, DLX3, TIGD7, CLEC11A, ATP6V0E2, EIF2S2, CLPSL2, SLC35D2, AMER2,
RAD17, VSTM2B, SLC9C1, CACNG7, ABHD17A, AK3, BTBD9, FAM9C, MLH3, DGKQ, NCOA1, TXNL4B, SNX21, NCKAP5, VANGL1, SYNGR3, LHX1, PGBD5, FAM162B, CKM, RGS17, GUCA1C, REV1, CNGA3, C5orf34,
UBR5, TRHDE-AS1, LRPAP1, NKX6-2, ABHD14B, LRIG3, AKAIN1, LIN9, DEDD, TTC7B, DCP1B, MACROD2, SDHA, POLR2J, ZNF383, MB21D2, RFC3, ZNF786, ZNF790, TFRC, FAM110C, FABP6, STS, LOC100335030, LOC100507424,
MINAR1, ZIC2, CNTN2, FLJ36000, ZNF876P, CTNNA2, POPDC1, LOC643387, KCTD15, LOC151174, PCDHA12, PDGFB, PCDHA10, CHSY3, PCDHA11, BLVRB, SOX14, PIP4P1, AK5, ZCCHC2, ANKRD45, FIRRM, NAP1L3, CCDC106, TSNAX,
ACP6, SHISAL2B, TSGA10IP, CADM1, ST3GAL3, NPR3, NASP, IL36R, GLS, ZDHHC24, CTU1, OIP5-AS1, EDNRB, METAP1, MID1, CADPS, SCAF4, ADARB1, UQCRH, VPS37D, HOTAIR, SYN2, NNAT, SLC25A33, MAZ,
CCN1, PLEKHD1, PIK3CA, HSP90AA1, RAB3GAP1, UROS, STK40, EGR4, CARMN, SERINC5, NCSTN, GALNT6, INPP5B, STARD13, PITPNB, ACSF2, WT1-AS, LINC00472, MSN, DKKL1, MYO7A, ZFP64, PIPSL, CCDC22, USP46,
PI4K2A, PDXDC2P-NPIPB14P, PGM3, ZSCAN1, LRRC37A2, B3GAT3, SYT10, ARL17A, HES3, DACT3, RET, TPTE, IDH2, GRIPAP1, AKAP5, RAI1, DLGAP2, SPAG6, SF3A1, BMAL2, TULP3, SLC26A8, SFTA3, LINC02870, MEIOB,
DGCR6L, NFIX, ID4, SYNPO2L, FCSK, EPS8L1, MAFA, HMGCLL1, NDEL1, TMEM116, ELK1, SOX11, POLR1A, PPFIBP1, SKAP2, VEGFC, SEMA5A, SV2C, SLC23A2, CAMK2N1, NSMCE2, SLC43A3, GPR78, FNDC10, HOXC5,
PMF1, PMF1-BGLAP, CRACDL, TMEM201, LOC100130093, ZMYND11, NAT16, PHLDA3, PDGFC, RAD52, POU3F1, NKX2-8, GMPS, MYOZ2, FOXC2, LINC00710, EFNB2, FOXP2, RAB22A, DCAF10, CDC34, SCGB3A1, UGT3A2, USP1, MLYCD,
LOC650226, CCDC8, SLC5A7, PSMD2, GPR12, GHSR, ALOX12P2, RTN1, CREB1, BIN3, SIX2, MKRN3, P2RX1, CHMP2A, REM1, GAL, FCHO2, AKIP1, RAC3, TECTB, CTTNBP2, SHROOM1, PAMR1, TMEM150C, PDE4D,
SLC22A17, PRMT1, SRRM2, HMGA2, CAVIN3, HTR3B, ALDH1A2, TRIOBP, PLEKHG2, ZNF75D, CA12, NDUFA6-DT, CD70, ASB16, LHFPL3, CAPZA2, ITGB4, SHISA6, TTC7A, C12orf56, FGF20, ADGRG1, SHISA9, TBXT, ST8SIA4,
SUPT16H, PAAF1, SIPA1L3, LIPC, IGSF23, EIF4ENIF1, KCNA3, BRWD1, ZNF667-AS1, NRN1, LLGL1, AMOTL2, SFRP2, SNX30, HHIP-AS1, ATF1, MAP10, PCDHA8, LRRC10B, SUSD4, FZD10-AS1, PLAAT1, LOC100652758, PCDHB1, LOC440600,
EFCAB6-AS1, RUBCN, TMEM106C, ZBTB25, TESMIN, ZNF24, DONSON, VGF, ASIC3, NEUROG3, SLC35F1, PTPN2, NHLRC2, ATF3, ONECUT3, SP6, SIAH1, ADCYAP1, RINL, GFRA3, GPR158, ZNF784, SCN1B, MSX2, SUMO3,
IQSEC3, DCAF12L1, BACH1, EPHX4, OVOL2, PRPF18, FOS, FUT2BP, YBX3, CHRM2, AUH, PDE8A, UCHL1, WAS, TMEM123, COL6A6, XPO5, LYPD6, SEMA4F, TMEM229A, BCAT1, ADAM19, THRB-AS1, COMMD3-BMI1, SIRT1,
MIR4492, SYT6, LOC441242, BMPR2, KRTAP10-2, P4HA2, FBXL3, TAPT1, PPL, LBR, ZDHHC7, ATP7A, MAN2A1, MYCNOS, RPRM, KRT81, LOC100288748, LRRIQ4, SRD5A2, HOXD12, TRIB1, GALNT14, USP22, KIFC3, R3HCC1L,
TMEM171, ARGLU1, SPTY2D1, ZNF219, H1-7, OTOG, SLC9B2, TMEM150B, RASSF5, GPR39, PCDH11X, THBS2, STMN2, FEZF2, CLN5, GNMT, OTOP3, TAFA1, OTX2-AS1, C14orf39, AKT1S1, DPY19L4, DOC2B, PSKH2, NRL,
HOXC11, WNT9B, QPRT, SH3RF1, WTIP, PINLYP, CAST, NR1H3, HDAC9, FIGNL2, LITAF, SLITRK1, NKX6-1, HTR1B, SLC16A2, RABGAP1L, VXN, ADAMTS8, USP8, DLG4, ZBTB4, RASGRP1, RGS19, MLNR, FNIP2,
SLC5A2, SPG21, SMOC1, FUCA2, CIRBP-AS1, KCNN2, ZMYND15, TUBB6, H1-4, ANO4, AKNAD1, MAP1B, RASA4CP, DLEU7, LOC100506844, FAM110A, BTBD6, FAN1, CTXN1, LOC401463, EN2, ZNF79, PIK3CD-AS1, CHRAC1, MOXD1,
LTBR, NCKAP5L, SAMD4B, TMEM177, PGS1, DTYMK, DUSP26, LMBR1L, SGK3, LNX1, ZNF610, FGF8, TMEM235, KHDC1

Low dna methylation (1262):
ALPI, C10orf105, ADCY10, MAPK9, MIR4648, CHM, MIR4530, ARHGAP42, CABP2, PDCD11, SKP1, KCNJ14, MMP11, EPS15, ICAM1, MICB, PRSS27, NUMA1, NCCRP1, PSCA, SUSD2, EML2, DICER1, BMP8B, GPR55,
TSLIG1, ZDHHC19, PPP2R5B, WSCD2, CACNA1G, NXPE3, DEDD2, LOC339529, TLCD3A, ZNF446, GLP1R, LDB3, GRAMD2B, RHOT1, IGHMBP2, RRAS2, LOC100130539, VASP, AVPR2, GPR61, PIK3CD, JOSD2, LCN9, SLC24A1, WLS,
CDCP1, TBC1D9, JUP, AFMID, C16orf96, FOXO4, CCDC97, CSRNP1, SFSWAP, SPOCK1, DTX3, FREY1, SLC25A22, USP30-AS1, TARBP2, USP30, ABHD8, RNF168, FKBP2, METRNL, ELF4, TPSD1, ITGB1BP1, TRIM33, EXPH5,
LRWD1, KRT8, LOC100652824, DNA2, LOC100507351, RIBC2, LLGL2, CTAG1B, TMEM184B, SGSM3, PRSS8, DDX41, AKR1D1, SYDE1, SLC5A10, GCNT2, IL16, IDUA, DACT2, RHPN1, PLIN3, ATP13A2, PNKP, RTN4R, LBP,
RANGAP1, TRIM25, CNOT12, NDUFA3, VAV2, ELL, TRIR, CCDC137, SACK1E, FSCN2, RASGRP4, PGLYRP2, CLDN6, EML3, MROH1, GSTK1, FAM89B, CHST5, POLRMT, ARID3B, PHETA1, CFAP410, TRPC4AP, CFAP298, HDAC10,
ANO1, PRKCD, MED26, PARVB, RBAK-RBAKDN, NSMCE4A, ENTPD8, FRMD4B, CDK10, FAM50A, CCSER1, PLA2G4E, CARD9, ADORA2A, FNDC11, LY6S-AS1, NPR2, B3GNT9, TFIP11, TMEM70, SGCZ, PTGDR2, KDM3B, CHERP, PODNL1,
SNX18, SLC35B2, CNN2, KRT80, SDS, THSD1, MATK, DOK7, PSORS1C2, CYB5R3, SULT1A1, SEMA3G, ATP6AP2, SLC67A1-AS, LINC00620, UBE2V1, MEN1, GALR2, ZNF570, ISG20, HAUS7, PALM2AKAP2, BEST4, LRP1B, GAS7,
C1orf21, ST6GALNAC4, FADS3, CPSF1, PAM16, KATNAL2, BCAS1, PRPSAP1, TRPM5, EEF1D, ROBO1, EXOC4, ABCC11, CLPTM1, IL17RC, HJV, GARIN5B, NIBAN2, SSR4, PDE2A, KCTD16, FSD1, SPNS3, ZBTB7A, PLEKHM2,
RECQL4, STRIP2, PGAP6, SRCAP, RPL8, VARS2, SH2D3A, PSTPIP2, TLNRD1, APBA3, SPMIP5, KCNK17, APOBEC3A_B, MCRIP1, FOSB, ABTB1, GPX7, RPS6KA1, ZBTB20, MRPL38, ZKSCAN5, STUB1, COL9A3, BRF2, OTULINL,
GRAMD4, RAPGEF1, LOC285768, CREBRF, TCF3, MRPS31P5, IFI6, MAF1, OSTF1, CHTF18, WRAP73, ZFP36, PDE7B, NBPF4, GPR35, ZMYM3, ADCY10P1, CNOT2, SPDYE4, FBXW11, HMGN2, LIME1, PLXND1, SHROOM4, TMEM161A,
WWC1, TYW5, FGF13, FAF2, NAA10, IFI30, TPRN, ZFC3H1, SAMTOR, CHEK1, ACOT12, RPS6KA2-IT1, GSTM4, LRRC8D, GSTM2, ADAT3, PAX5, CYP2A7, ETV2, VILL, INTS14, MIR4745, ABCA7, CCDC154, LILRA5,
TCF7L2, JMY, SLC11A1, CLDN15, GSDMA, DNAJC3, B3GNT7, NHLRC4, ASB10, SARS2, DIABLO, EID2B, SIPA1, CTSG, PABIR2, SRMS, PDGFRL, ZNF217, ANO8, THOP1, NAV3, SRD5A1, ACTA2, TRPV6, OVOL3,
SPACA4, STOML3, PRAME, SLC1A4, PFN1, PDLIM5, PEAK3, LINC00229, RTKN2, CDH15, TMEM107, FOXN4, KCTD9, ARMCX1, DCDC1, LOC100128531, ZBTB37, NKX6-3, MIR3653, SPINT1, PPP6R2, HACL2, SPART, PTPRG, OPLAH,
ARHGAP45, EEF1AKMT2, PPP2R2D, ZNF143, BDKRB1, LMAN2, URGCP, PRKD2, ATP12A, BAZ1A, FAM3A, TRIM46, DHX34, PTPN5, DUSP29, VPS33A, VPS4A, EBNA1BP2, INHA, TONSL, CALML6, WDR86, NUP85, GLYR1, SMPD3,
ARL6IP4, GPATCH3, RNF186, UBAP2, SUV39H1, MIR548AN, SAPCD2, ZYG11B, DUSP9, ARHGAP24, CORT, ZFP36L1, RAB37, KIF1A, SMIM10L2A, ZDHHC21, USF2, CENPS-CORT, DVL3, MIR200B, CLPTM1L, IL32, CYP4F8, CLEC1A, PTRH1,
BST2, STMP1, STT3B, PLXNA3, SHC3, CCDC88B, STAMBPL1, GALNS, TAB2, HSF5, HNRNPAB, BATF2, PUDP, TNFRSF13B, CFAP100, FLJ43879, AHSA2P, FBXL20, APTX, EGFL7, MXRA8, MTHFD2L, ZNF768, PKD1L1, PDILT,
SBF2-AS1, LOC440028, CFAP251, DPF3, TOX3, CYB5R1, NEIL2, SLC45A1, KIF9, PLPPR3, BLOC1S3, SFT2D2, ITFG2, DHRS4-AS1, TPM3, NOXA1, NLGN4Y, PRKAR1B, TBX19, ZNF555, LINC02908, GPATCH2L, FAM3D, KIF5A, INTS5,
SEPTIN14, JCAD, SLC7A8, EMILIN3, MCAT, CLDN3, RFLNA, APLNR, FAM53A, SP3, GPS2, MARCHF2, MCM7, PIK3R2, TCF25, ZNF683, WDFY3, TRMT9B, SOD1, MPO, TRMT112, RAVER1, ATXN10, OTUD7A, GPSM1,
CREBBP, AKR1C4, LOC400927, SRRM1, ODAD1, PLA2G4F, SZRD1, CCDC81, CHD3, GATAD2B, PIBF1, AP3M1, AKR1E2, FBXO47, SDHC, SLC16A9, IL20RB, HES2, TMEM222, TRMT2B, NAALADL2, OVOL1, FLT4, SPATA22, KLHDC9,
SLC25A19, RANBP10, FAM181A-AS1, PEX16, GOT2, YWHAE, KIF13A, TMEM134, MRPL40, GNGT2, MYL11, ELOA2, STING1, POLR3H, GLIS3, MTG2, WDR17, CRYBA2, LDHA, TMC3, NUCB1, DENND6A, CD19, LINC00658, FAM86JP,
LOC100129931, SLC9C2, RHPN1-AS1, WTAPP1, MMP1, GAB2, ANKFN1, WDR43, TOP6BL, TDG, PHEX, TMEM258, KIF3C, MSH2, SEPTIN10, HPS5, DBH, SLC35F4, CLPX, KCND1, SUCO, DIAPH3, ZNF600, ABCA2, NCAPH,
SNX32, RPS6KA5, EEFSEC, MAP1A, GON4L, GRB2, CCDC62, IL34, MIR769, KIF9-AS1, MYBPC3, INO80D, CCNT1, PDCL3, LOC115110, MTOR, UBXN2A, ZNF569, STAU2, MST1R, RNF112, AKT1, ANK1, TPT1-AS1, RANBP3L,
CDK17, ERBB4, MRPL4, RAB1B, SLC34A3, RUBCNL, COMMD9, TRPC6, ABHD2, ITGAX, EEF2, ARMC7, URGCP-MRPS24, TNFRSF14, CCDC9, TM6SF2, KIFAP3, TCF19, ICOSLG, LETM1, ALG2, ENTPD3-AS1, TCOF1, VENTXP1, LCP1,
PKN2, GYS1, FAM178B, CIMIP2B, ZNF33B, EPN1, DKK4, NAA60, ADAM3A, CD74, INSL3, AGXT, NCAM1, MAML2, ICAM4, ADCY9, MARCHF3, TRIM47, KIF21A, ZNF212, PSMA1, CBARP, NAPA, TEDC1, PI15,
RPL13A, SREBF1, PLSCR3, PDHA1, TSGA10, NOS1AP, NAPA-AS1, LIPG, ADRM1, ALYREF, FCGRT, RNU5E-1, KLB, EFR3B, TJP3, KCNJ5, CSF1, EPB41L4B, METTL27, ZNF292, EPSTI1, RABGEF1, NOP14-AS1, RETSAT, HTRA3,
EMILIN1, ACTR1B, FLOT1, PTPRS, FOCAD, ZBTB9, TMEM185B, PNPLA3, ZC3H12A, SIPA1L2, TEKT3, VARS1, MAGEB17, SH3BP1, FILIP1, STRADA, OPTN, MGC16275, LOC100630923, GMPR, RSPO4, BRSK2, IFITM5, LMTK1, NT5M,
DNM2, MYH15, ASPNAT, AKR7A3, CARD10, SLC16A10, ACER1, USP53, MLXIP, ADGRF3, KMT2A, FBXW2, KNDC1, POLR3GL, ZNF326, PRICKLE1, HECTD1, MYLK2, LMOD1, HIRA, PHLDB1, DNASE1, DENND2A, RAP1A, DUSP13B,
ACP4, GPRIN1, PRDM15, CACNA1E, CCDC141, HDAC8, OPA3, ANAPC2, OCLN, LOC642776, PSG9, SFXN4, SACK1G, MIR4673, COASY, NF2, HSPA12A, RIC8A, RELT, MBD2, EXTL3, BAHD1, PRRC2A, CACNG4, TBC1D16,
ACTMAP, NAAA, WDR25, GSKIP, ATG2B, USH1C, CD7, PTK6, LOC100132077, TK1, CACNA1D, LCN10, AGPS, GLYCTK, PEDS1, SLC39A4, RCOR3, PPP5C, TOPAZ1, PLD1, KLHL21, PIGQ, ADGRG4, BRWD3, ZNF8,
THAP7, IL12RB1, LGR4, EFHD2, PHGDH, STXBP5-AS1, STXBP4, CDC42EP4, MYL5, PDIA3, CABLES2, MAGEA6, NUDCD3, PSMA8, USP7, OSER1, DLEC1, SEC16A, MORC3, NAA35, SNRNP35, FDXR, SETD1B, ARHGAP8, GGT7,
WDTC1, ALDH1L1-AS1, DDR2, EIF3H, MIR4321, SNX22, INTS4, FUT7, SMO, BCAT2, GML, GCDH, DHTKD1, MCAM, AHSG, CPXM1, HLA-B, VSIG10, FARSA, GLG1, KHDC1L, MTA3, ELF3, BICRA, LRRK2,
GNB3, GRK4, USP43, PGM1, ARRB2, SYT3, LY6E-DT, SNRNP25, FBXW10B, PRPF31, MAN2B2, FBXO10, SUZ12P1, ARHGAP32, NUCB2, MARK3, KRT5, LRRC37A6P, TBC1D8, ELOVL1, FGFR1, LRRC25, C1QTNF8, ELOA3P, CTDSP1,
CST6, TMC4, AKT3, SERPINB6, TXNRD2, KIF5B, GTF2H1, TADA3, MVK, DFFB, COL6A1, ZNF605, DENND11, NINL, ZNF793, CES4A, MIS18BP1, ASXL3, IDS, CLSTN3, AFF3, IQSEC1, CCDC126, CRAMP1, RXFP4,
CDHR3, MIR4500HG, OLFML2B, IRF7, IL13RA1, TRIM8, UBE2H, DIO2-AS1, MRGBP, POM121, BTNL8, CPLX1, SLC4A2, MC5R, ANO7, CIMIP2A, TCTN2, PDXP, DRC4, NADK, ACOXL, SMCO2, MMRN2, SNRNP70, PRDM4,
PBXIP1, P3H2, PTCH1, MIR412, INPP5D, ALDH3A1, DUSP21, APOA5, LINC03124, NLGN4Y-AS1, OS9, GFM2, MORC2-AS1, NXPH3, LOC729966, EHMT1, TTC31, APOBEC3D, WDR81, EPHX1, SLC9A7, TEX9, C10orf53, MUC20, UGT1A6,
UGT1A7, UGT1A5, KCTD17, UGT1A9, UGT1A4, UGT1A3, UGT1A10, UGT1A1, UGT1A8, SVOP, RYR1, DNAJB13, NOP14, STMN3, CALHM2, TNNI2, REPIN1, RGL2, ZFPM1, NRP1, LOC493754, POMT2, CYMP, ELF5, CDK15,
ZNF592, BACE2, TUFT1, PRKRIP1, ZNF816, DBP, TBX10, ATF7, BSDC1, XKR8, SYNGR1, WDFY1, CACNA2D3, PPP1R37, PCED1B, SLC7A14, BNIP2, ANKDD1A, PLA2G15, XRRA1, PAN3, BMPER, STAU2-AS1, TASOR2, CYB561,
TECTA, BANF2, LMNA, PTCHD3P1, OSGIN1, TMC2, PNPLA5, GTF2H4, MRPL43, A4GALT, POLR3E, SMARCA4, HID1, C21orf91, SLC25A37, ATP5PB, DCLK1, ARMH1, STAT2, SLC35D4, DDX53, DBNDD1, SLC19A1, GPR179, PSD4,
PTPN11, ECE2, CSNK1E, DNAJC1, FAM161B, TGOLN2, UBE2K, WDR77, TPRXL, OTUD6A, NR2C2, FGD2, SPACA9, HIPK1, HCRTR1, KCNK10, FOXA3, CYP20A1, GCSAML-AS1, SPHK2, CCM2L, EXT2, EPHA7, MYSM1, MRM3,
SCNN1G, ZNF628, PRXL2A, FBXL17, CPSF2, PTPRT, EIF3A, BCL2L13, HHLA1, AGGF1, RIMBP3, ELOA, PHOSPHO2-KLHL23, SLC12A7, ADD3, ARSK, WNT7B, RIMBP2, SNW1, CLXN, NUCKS1, BRIX1, ANO10, FRMD8P1, GREP1,
ACO2, MIER2, LOC100128573, WDR13, MAP2K2, LYRM1, GGACT, LOC100129520, ZNF396, DENND5B-AS1, NHERF1, LEMD2, SLC25A3P1, C8orf74, PHAF1, COLGALT1, LYPLA1, PPP1R12A, GNB1L, KCMF1, JUND, NRN1L, EMP2, ELANE, SEMA4G,
REM2, ABHD16B, PEMT, ELF2, EFCAB6, MRPL28, ENTPD6, LOC339298, C10orf90, CPD, KLHL8, PSMD9, WIZ, SLCO3A1, H2BC18, TGIF1, SNCA, PRSS30P, CHAF1A, GRIN3B, LOC389895, SACS-AS1, SERTAD2, USP48, MROH7,
RECK, STIL, PANX2, MYO1B, SIRT2, ABCA1, MARCHF10, SLC16A4, FCMR, WFDC1, FGF17, TLX1NB, ORAI1, SIN3A, MLPH, MAP3K14, ALDH1L1, CA4, IFNLR1, LINC00114, KDM2A, CAB39L, NKAIN4, GPR143, PARK7,
IPO5, CRIP1, PRR23A, HSPB2, FAM234A, RHBDF2, HCCAT5, CCND3, MYO15B, SNORD88A, XIAP, KNCN, EFTUD2, MDN1, MPRIP, CHDH, H1-0, SPMIP3, FAM27E5, SDK1, HSPB2-C11orf52, TRIM16, HDAC1, IGF2BP3, EPPK1,
MTFR1, THEM6, GAB4, SLC12A4, PCDHB18P, UNC13A, ARHGEF6, MACROH2A2, CAPN10, SSPOP, VPS54, YPEL3, ZNF469, ZNF511, CMYA5, ZNF3, NOM1, ODAD2, CXCR3, SGPL1, LOC339803, HOXC12, ULK3, IFT172, MIR1225,
PODXL2, PLEKHA4, WDR73, KIAA1671, GFOD3P, LETM2, RPS2, NGLY1, SEL1L3, C19orf12, BCL2, LAMA5, RASSF2, TNFRSF11A, LOC284009, ACER3, SLC5A1, ABCA12, C5orf63, QSOX2, RXFP3, SCN4B, KLC4, CYP4F12, CEP55,
ZNF236, ANKRD13B, TGFBRAP1, TMEM178B, TRPC4, ARHGEF10L, ANKRD34A, TUBGCP6, OBSL1, TUBGCP2, LMO4, CASP16P, ASPG, NOTCH3, FAM76B, PCSK2, LOC644172, UCHL3, SNRK, COL13A1, AKAP13, SLC16A1, RNASEH2C, COL26A1, KLC3,
TCL1A, GRTP1, DOP1B, ADAM20P1, FYTTD1, RARG, SOX4, LOC100130950, SCIMP, LOC100289495, SLC52A1, ALOX12B, AQP3, LINC02913, SQSTM1, TASP1, GEMIN6, PECAM1, ZNF84, CCDC86, DNAH10, MKNK1-AS1, ARHGEF2, SPART-AS1, MIR600HG,
ZBTB48, PLCXD2, PNMA8A, INS, HAO2, GDPD3, TAF4, NR6A1, TMEM132B, LUC7L, B3GALNT2, LRP3, DNAJC4, PRPSAP2, DYNC1LI1, SCO2, GART, STAG3, MYORG, CPN1, NACC1, NADSYN1, INTS1, B3GALT5-AS1, PMP22,
H2AB3, MRPL20, CD300A, PABPC3, GINS3, EXOC8, TFPI, EPHA6, NOL9, DDX31, SPATC1L, PCIF1, ATP5MF-PTCD1, CLTB, TBC1D3P5, ITGB8, ZNF710, NOSIP, D2HGDH, PPM1F, MAP3K12, ZNF280D, L1CAM, MIB1, UAP1L1,
HSF1, C19orf81, CABP1, SH3D19, TESC, MARCHF4, RSPH10B2, SBK1, NECAP2, RBMY1F, ZNF689, VOPP1
